Marmota marmota: curated Gene Ontology annotations
Source: UniProt-GOA
Evidence codes: ISS sequence or structural similarity

mitochondrial inner membrane (cellular component, GO:0005743)
- MT-CYB (Cytochrome b): located in, ISS
